CL-11
Homo sapiens, Harmonizome dataset COSMIC Cell Line Gene CNV Profiles

Human lung adenocarcinoma cell line. (BRENDA Tissue and Enzyme Source Ontology, BTO_0003341)

Set type: cell line
Association: gene-cell line associations by copy number variation of gene across cell lines
Measurement: copy number variation by microarray

Low copy number (4):
GOLGA8B DEFA1 DEFA10P OR51A4
